Organism: Homo sapiens
Source: miEAA, NPInter mature

microRNAs (3):
hsa-miR-874-3p, hsa-miR-371a-3p, hsa-miR-135b-5p

microRNA set: AC104135.3
